Organism: Homo sapiens
Source: Harmonizome dataset COSMIC Cell Line Gene Mutation Profiles
Set type: cell line
Association: gene-cell line associations by mutation of gene in cell line
Measurement: gene mutation by data aggregation

Genes (124):
- ABI3 (ABI family member 3)
- ACAN (aggrecan)
- ACSBG2 (acyl-CoA synthetase bubblegum family member 2)
- ACVR1B (activin A receptor type 1B)
- ADAM7 (ADAM metallopeptidase domain 7)
- AFAP1L2 (actin filament associated protein 1 like 2)
- AIRE (autoimmune regulator)
- AKAP13 (A-kinase anchoring protein 13)
- ALDH7A1 (aldehyde dehydrogenase 7 family member A1)
- ANAPC5 (anaphase promoting complex subunit 5)
- ARHGAP44 (Rho GTPase activating protein 44)
- ASPM (assembly factor for spindle microtubules)
- ATP13A3 (ATPase 13A3)
- ATP13A4 (ATPase 13A4)
- BLTP3B (bridge-like lipid transfer protein family member 3B)
- BMP2K (BMP2 inducible kinase)
- BPI (bactericidal permeability increasing protein)
- BTNL8 (butyrophilin like 8)
- BYSL (bystin like)
- CACNA1F (calcium voltage-gated channel subunit alpha1 F)
- CC2D1A (coiled-coil and C2 domain containing 1A)
- CCDC149 (coiled-coil domain containing 149)
- CCDC160 (coiled-coil domain containing 160)
- CEP152 (centrosomal protein 152)
- CFHR4 (complement factor H related 4)
- CHD9 (chromodomain helicase DNA binding protein 9)
- CLCA4 (chloride channel accessory 4)
- CMKLR1 (chemerin chemokine-like receptor 1)
- COCH (cochlin)
- COL1A2 (collagen type I alpha 2 chain)
- COL4A2 (collagen type IV alpha 2 chain)
- CTNND1 (catenin delta 1)
- CTSW (cathepsin W)
- CUX2 (cut like homeobox 2)
- CYP19A1 (cytochrome P450 family 19 subfamily A member 1)
- DDR1 (discoidin domain receptor tyrosine kinase 1)
- DHX16 (DEAH-box helicase 16)
- DNAH7 (dynein axonemal heavy chain 7)
- DST (dystonin)
- EEF1D (eukaryotic translation elongation factor 1 delta)
- EFHC1 (EF-hand domain containing 1)
- ELAPOR2 (endosome-lysosome associated apoptosis and autophagy regulator family member 2)
- EXOC6B (exocyst complex component 6B)
- FA2H (fatty acid 2-hydroxylase)
- FBH1 (F-box DNA helicase 1)
- FIZ1 (FLT3 interacting zinc finger 1)
- GPR37 (G protein-coupled receptor 37)
- HS3ST3B1 (heparan sulfate-glucosamine 3-sulfotransferase 3B1)
- ICOSLG (inducible T cell costimulator ligand)
- IDUA (alpha-L-iduronidase)
- IGLL1 (immunoglobulin lambda like polypeptide 1)
- IKZF2 (IKAROS family zinc finger 2)
- ISM2 (isthmin 2)
- ITGA11 (integrin subunit alpha 11)
- ITGAV (integrin subunit alpha V)
- KERA (keratocan)
- KIR2DL3 (killer cell immunoglobulin like receptor, two Ig domains and long cytoplasmic tail 3)
- KMT2D (lysine methyltransferase 2D)
- KPNA6 (karyopherin subunit alpha 6)
- KRTAP19-8 (keratin associated protein 19-8)
- LCT (lactase)
- LGR4 (leucine rich repeat containing G protein-coupled receptor 4)
- MAP2K5 (mitogen-activated protein kinase kinase 5)
- MIA3 (MIA SH3 domain ER export factor 3)
- MMP16 (matrix metallopeptidase 16)
- MPV17L (MPV17 mitochondrial inner membrane protein like)
- MUC4 (mucin 4, cell surface associated)
- NOTCH3 (notch receptor 3)
- NUFIP2 (nuclear FMR1 interacting protein 2)
- OBSCN (obscurin, cytoskeletal calmodulin and titin-interacting RhoGEF)
- OBSL1 (obscurin like cytoskeletal adaptor 1)
- OR6M1 (olfactory receptor family 6 subfamily M member 1)
- OTP (orthopedia homeobox)
- P3H1 (prolyl 3-hydroxylase 1)
- PACRGL (parkin coregulated like)
- PFKM (phosphofructokinase, muscle)
- PIAS4 (protein inhibitor of activated STAT 4)
- PIP4P1 (phosphatidylinositol-4,5-bisphosphate 4-phosphatase 1)
- PKHD1L1 (PKHD1 like 1)
- PLEKHA1 (pleckstrin homology domain containing A1)
- PML (PML nuclear body scaffold)
- PNLIPRP1 (pancreatic lipase related protein 1)
- PPP4R1L (protein phosphatase 4 regulatory subunit 1 like (pseudogene))
- QRSL1 (glutaminyl-tRNA amidotransferase subunit QRSL1)
- RLBP1 (retinaldehyde binding protein 1)
- RNASE2 (ribonuclease A family member 2)
- RRBP1 (ribosome binding protein 1)
- RXFP3 (relaxin family peptide receptor 3)
- SCFD2 (sec1 family domain containing 2)
- SFSWAP (splicing factor SWAP)
- SLC44A2 (solute carrier family 44 member 2 (CTL2 blood group))
- SMAD2 (SMAD family member 2)
- SMPD3 (sphingomyelin phosphodiesterase 3)
- SNRNP40 (small nuclear ribonucleoprotein U5 subunit 40)
- SPIN4 (spindlin family member 4)
- SPOCD1 (SPOC domain containing 1)
- STAB1 (stabilin 1)
- STAG3 (STAG3 cohesin complex component)
- STK4 (serine/threonine kinase 4)
- TEC (tec protein tyrosine kinase)
- THBD (thrombomodulin)
- TLK2 (tousled like kinase 2)
- TLR1 (toll like receptor 1)
- TNKS (tankyrase)
- TP53 (tumor protein p53)
- TRANK1 (tetratricopeptide repeat and ankyrin repeat containing 1)
- TRAT1 (T cell receptor associated transmembrane adaptor 1)
- TRIM51 (tripartite motif-containing 51)
- TRUB1 (TruB pseudouridine synthase family member 1)
- TSHZ3 (teashirt zinc finger homeobox 3)
- TTC31 (tetratricopeptide repeat domain 31)
- TTN (titin)
- TUBB7P (tubulin beta 7 pseudogene)
- UNC13C (unc-13 homolog C)
- UNC5C (unc-5 netrin receptor C)
- UNC80 (unc-80 subunit of NALCN channel complex)
- URB1 (URB1 ribosome biogenesis factor)
- VASH1 (vasohibin 1)
- VHL (von Hippel-Lindau tumor suppressor)
- VWF (von Willebrand factor)
- XRCC5 (X-ray repair cross complementing 5)
- ZNF136 (zinc finger protein 136)
- ZNF254 (zinc finger protein 254)
- ZNF687 (zinc finger protein 687)

Gene set: BB65-RCC
